Gene set: rat
Species: Homo sapiens
Database: Harmonizome dataset Phosphosite Textmining Biological Term Annotations
Set type: biological term
Association: protein-biological term associations by occurrence of biological term in abstracts of publications describing phosphosite on protein
Measurement: association by text-mining

Genes (567):
A1CF, AANAT, ABCA1, ABI1, ABL1, ACACA, ACACB, ACLY, ACO1, ADAM17, ADD1, ADD2, ADORA3, ADRB1, AFAP1, AKAP12, AKT1, AKT1S1, AKT2, AKT3, ALDOC, ALOX5, AMPH, ANKRD6, ANXA1,
APC, APLP1, APLP2, APOBEC1, APP, AQP2, AQP4, ARAF, ARHGDIA, ARMC10, ARPP21, ASIC1, ATF1, ATF2, ATP1A1, ATP2B2, ATP4A, BAD, BCAR1, BCKDHA, BCKDK, BCL2, BDKRB2, BMX, BRSK1,
BSN, BTG1, CABS1, CACNA1B, CACNA1C, CACNB2, CACNG2, CALD1, CALM1, CAMK1, CAMK2A, CAMK2B, CAMK2D, CAMK4, CAMKK1, CASQ1, CASQ2, CAV1, CBL, CCR5, CD300A, CD300LF, CDC20, CDC25C, CDH5,
CDK1, CDK2, CDK5, CDK5R1, CDKN1B, CEACAM1, CEBPB, CELF2, CES1, CFL1, CFTR, CHEK1, CHGA, CHRM4, CHRNA4, CHRNA7, CLDN1, CLDN5, CLDN7, CNGA1, CNP, CNR1, COMT, CORO1B, COX4I1,
COX5A, CPEB1, CPLX1, CPLX2, CPT1A, CREB1, CRIP2, CRK, CRYAA, CRYAB, CSF2RB, CSN1S2AP, CSNK1D, CSNK2B, CTNNA1, CTNNB1, CTTN, CUL5, CYP2E1, CYP3A4, CYSLTR1, DAPK3, DAXX, DBI, DCX,
DLC1, DLG1, DLG2, DLG4, DLGAP1, DNM1, DNM1L, DNM2, DNM3, DPYSL2, DPYSL3, DRD4, DSPP, DSTN, DYRK1A, EEF2, EGFR, EIF2B5, EIF2S1, EIF4B, EIF4EBP1, EIF4G1, EIF4G3, EIF5, ELK1,
ERBB2, ESR1, ESR2, ETS1, ETS2, EZR, F11R, FABP3, FADD, FBP1, FGF10, FGFR1, FGFR2, FMR1, FOS, FOSB, FOXO1, FOXO3, FSCB, FSCN1, FSHR, FXYD1, FYN, G3BP1, GAB1,
GABBR2, GABRA1, GABRB1, GABRG2, GAP43, GAST, GATA4, GCH1, GFPT1, GHR, GHRL, GJA1, GJB1, GNA11, GNAQ, GNAT1, GNB1, GNMT, GOLGA3, GORASP1, GPAM, GPM6A, GRIA1, GRIA2, GRIA3,
GRIA4, GRIK2, GRIN1, GRIN2A, GRIN2B, GRK2, GRM1, GRM5, GSK3A, GSK3B, GUCY1B1, GYS1, H1-6, H2BC27P, H2BC3, H3C1, HDAC2, HDAC5, HES1, HK2, HMGCR, HMOX1, HNF4A, HPSE, HSF1,
HSPB1, HSPB6, HTR1A, HTT, IBSP, ICAM1, ID2, IGF1R, IL6ST, INSR, IRS1, IRS2, ISYNA1, ITGB1, ITPKA, ITPR1, JUN, KCNA2, KCNA4, KCNB1, KCNE1, KCNE2, KCNE3, KCNJ11, KCNJ12,
KCNK3, KCNK9, KCNMA1, KCNQ2, KIDINS220, KIRREL1, KLRC1, KRT8, L1CAM, LAT, LCK, LHCGR, LIFR, LILRB2, LIMK1, LIPE, LNPEP, LRP4, LRRK2, MAP1B, MAP2, MAP2K1, MAP2K2, MAP2K4, MAPK1,
MAPK14, MAPK3, MAPK8, MAPT, MARCKS, MARK1, MARK2, MAT1A, MBP, MDM2, MEF2C, MET, MFN2, MGMT, MGP, MIP, MITF, MLC1, MLXIPL, MPL, MPZ, MS4A2, MSN, MTOR, MUC1,
MYBPC3, MYC, MYL12B, MYL2, MYL9, MYLK, MYLK2, MYOCD, NDRG2, NEDD4L, NEFH, NEFL, NEFM, NEUROD1, NFASC, NFAT5, NFE2L2, NFKB1, NFKB2, NFKBIA, NGFR, NHERF1, NOL3, NOS1, NOS3,
NPHS1, NPR1, NPR2, NPR3, NPY1R, NR1H3, NR3C1, NR5A1, NSF, NTRK1, NTRK2, NTSR2, NUMB, NUMBL, ODC1, OPRD1, OPRK1, OPRM1, ORAI1, OXSR1, P2RX2, P2RX7, PACSIN1, PAH, PAK1,
PAK2, PARD3, PARP1, PCGF1, PDC, PDCD6IP, PDE10A, PDE3B, PDE4A, PDGFRB, PDHA1, PDIA3, PDPK1, PDX1, PDZK1, PEA15, PFKFB1, PFKFB2, PHACTR3, PIKFYVE, PITPNA, PITPNB, PKLR, PKM, PKN1,
PKN2, PLA2G4A, PLAU, PLCB3, PLCG1, PLCG2, PLD1, PLD2, PLK2, PLN, PODXL, POLR2F, POMC, POU1F1, PPARA, PPARG, PPP1R12A, PPP1R14A, PPP1R17, PPP1R1A, PPP1R1B, PPP1R2, PPP1R3A, PPP1R9B, PPP2CA,
PPP3CA, PRDX6, PRKAA1, PRKAA2, PRKAB1, PRKAB2, PRKACB, PRKAR1A, PRKAR2A, PRKCA, PRKCB, PRKCD, PRKCE, PRKCG, PRKCQ, PRKCZ, PRKD1, PRKN, PRL, PRPH, PRSS1, PSMA2, PSMC5, PTEN, PTH1R,
PTK2, PTK2B, PTPN1, PTPN11, PTPN5, PTPN6, PTTG2, PXN, RAC1, RAF1, RASA1, RASGRF1, RB1, RDX, RELA, RET, RFC1, RGCC, RGS19, RHO, RHOA, RPS19, RPS6, RPS6KA1, RPS6KA5,
RPS6KB1, RRN3, RTN4, RUNX2, RXRA, RYR2, SCG2, SCG5, SCN1B, SCN2A, SCN4A, SCN5A, SCN8A, SCNN1A, SCNN1B, SCNN1G, SDC4, SF1, SGK1, SH3BP2, SHC1, SIK1, SIRPA, SLC12A1, SLC12A2,
SLC12A5, SLC14A2, SLC18A2, SLC18A3, SLC1A2, SLC22A1, SLC24A2, SLC26A4, SLC28A2, SLC2A4, SLC38A3, SLC4A3, SLC6A2, SLC6A3, SLC6A4, SLC9A1, SLC9A3, SLITRK1, SLN, SMAD5, SNAP23, SNAP25, SNAP91, SNAPIN, SNCA,
SNCB, SNPH, SOD2, SORBS3, SOX9, SP1, SPI1, SPR, SRC, SRF, SRI, SRR, SSTR2, SSTR3, SSTR5, STAR, STAT1, STAT3, STAT5A, STAT5B, STK11, STK24, STK3, STK39, STK4,
STMN2, STX1A, STX1B, STXBP1, SYK, SYN1, SYN2, SYN3, SYP, SYT1, TARDBP, TBC1D1, TCF3, TFPT, TH, THOP1, THRA, TNNI3, TNNT2, TNP2, TP53, TPD52, TPM1, TRHR, TRIO,
TRPC6, TRPM8, TRPV1, TSC2, TYMS, UCP1, VASP, VCP, VDR, VIM, WASF1, WWOX, YES1, YWHAB, YWHAH, YWHAZ, ZC3HAV1
